Organism: Mus musculus
Source: miEAA, miRTarBase mature

microRNAs (1):
- mmu-miR-15a-5p

microRNA set: Tmtc2
